prominent occiput
Homo sapiens, Harmonizome dataset HPO Gene-Disease Associations

Increased convexity of the occiput (posterior part of the skull). (Human Phenotype Ontology, HP_0000269)

Link: http://compbio.charite.de/hpoweb/showterm?id=HP:0000269
Set type: phenotype
Association: gene-phenotype associations by mapping disease genes to disease phenotypes
Measurement: association by data aggregation

Genes (42):
PHGDH MESP2 GLI3 WDR35 FLNB ATP6V0A2 NDE1 H19 IFT43 GNPTAB HES7 CCDC22 TWIST1 WASHC5 HRAS NOTCH2 MYCN TSC1 MOGS ITCH GNPTG RNU4ATAC TFAP2B KCNQ1OT1 FLNA
IFT122 CTSK PSAT1 ATP7A CDKN1C KRAS PIGA TBX6 KAT6B KIF7 LFNG DLL3 ERF WDR19 ALX4 TSC2 NSD1
